# SNB75

Organism: Homo sapiens
Source: Harmonizome dataset DepMap CRISPR Gene Dependency
Set type: cell line
Association: gene-cell line associations by sensitivity of cell line to gene knockdown
Measurement: relative cell proliferation

cell line derived from Glioblastoma Tumour (Cell Model Passports, SIDM00095)

Genes (342):
PAK6, SPINK4, ZNF677, UBP1, ZNF850, DYNLL2, PIK3R1, IL17RD, ADGRL2, YIPF7, FSBP, GTSF1, ZBTB8A, PCNX1, CD302, TULP4, RAD51AP2, NAAA, SNX24, IVL, CNIH1, ISG15, GRIN2B, PLCL2, NUP62CL,
LELP1, ZNF728, IFT25, CATSPER4, B4GALT5, PRSS36, RUNDC3B, AUP1, OR6C76, SCCPDH, G6PC2, DYM, NID2, TIGD7, PGLYRP4, TENT5A, DTHD1, SMCO3, WTIP, NLRP6, IBSP, TMEM187, LRBA, OR2L2, FNDC3B,
ANXA9, FRMPD4, KRTAP21-3, EFCAB13, SPATA7, ARHGEF12, NME7, TMEM231, CYTL1, DYRK3, RGS9, NMS, NUAK1, S100A3, GABRB3, VAMP2, OSBPL6, ZFYVE26, ZNFX1, DOCK4, NDRG4, CUBN, AKT3, CLRN1, OR51E2,
MLLT11, BRD3, GRIA1, GRHL3, SLITRK4, GIT2, PCDHB10, PTGES3, ZNF518B, MTNAP1, MORC4, ZSCAN32, REST, RSPH1, SMIM11, LILRA4, CYFIP1, NMNAT3, OR2H1, SDCCAG8, PCCB, SPDYA, CDKN3, POR, SLC22A6,
FHIP1B, FBXO30, PCBD2, BCL9, EIF5A2, NLRP14, EXTL2, IFNL2, WNT6, ZFYVE1, COMMD7, CDK5RAP1, ZNF260, IMPA1, EPHB1, ATF6, MMP7, ART4, C21orf91, OAZ3, PRKAR1A, ZNF778, PIK3CB, EYA2, WFIKKN2,
CCL1, ATP12A, SERTM1, ASB8, LINGO3, SLC10A3, CALHM6, OR6Y1, GPR12, TRAPPC13, UBXN2A, TMEM267, ZNF266, ZNF33A, RAG2, RAB1A, TSHB, GREB1, SUN3, SLC24A1, PPIAL4G, CYP39A1, LRRC63, SURF4, FAHD2A,
TMEM128, CDH5, OR2B2, SHCBP1L, ZC2HC1C, FSTL3, EBF2, UGT8, ZBED11, SLC6A20, OR10A5, ZNF75A, ZNF600, CLEC4A, GPX8, ATP10D, ARL14EPL, CLDN2, HECW1, ATAD2B, AMN, CCDC160, SMCO2, FBXO3, OR5I1,
OR2AP1, DOCK7, SEL1L, COG6, ZNF740, CDSN, ZNF345, ANKRD34A, TTPAL, OSBPL5, KRTDAP, SHC2, ZNF439, SAR1A, SP5, PDIA5, FOXN2, CAPRIN2, EFCAB7, ICOS, CYP27B1, NR1H3, MGST3, B3GALT5, SERPIND1,
GSG1, CCDC186, ABHD18, ZMYM6, LRRC1, OR2M2, SYDE1, IL6, SEC22C, EHHADH, RXYLT1, KLHL7, GPR45, UBE2G2, CYP26A1, ABHD13, ARMC8, FEM1B, GCNT1, RC3H2, SBK1, SLCO1B1, FBN1, SERPINB5, USP20,
RPGRIP1L, FADS1, TLR1, DEGS2, GDPD4, COXFA4L2, KCNE3, MAPRE2, NUDT17, BIN1, USP18, ADAM7, S100Z, OR8K5, ASIC2, KPRP, SETD3, CCDC146, CHRM4, EPN3, PRR9, CP, IFNGR2, PDS5B, NAGPA,
HJV, MGP, ARSH, KCNT2, GPAT3, PRKAB2, SLC4A10, TNF, INSIG1, PTGES, GNGT1, OR13A1, ZNF174, CYLC2, PRKN, BBX, XYLT2, PLPPR5, CHCT1, TPPP3, THBS1, ATXN7L2, EIF5B, ELAPOR1, ATP13A2,
CCNE1, MFAP3, GPX5, C4orf33, ATP7A, TRIO, TMEM196, COG2, IL9, IPO8, ANKRD34B, CNTN6, IL22, H3C2, OR1N2, CERS2, TIPE2, CXCL3, USH2A, SLPI, TASL, BMP5, SPAG9, CDC50B, MANBA,
TTC3, MLIP, CHTOP, IL3, CIMAP3, BHMT, SORD, ANP32E, ASB17, KAZALD1, GZMB, ATOSA, MYCBPAP, ABTB2, CILP, TBC1D8, SEC24A, UBD, KCNK18, RHOF, LARP1, SLC25A41, CFC1B, LONRF2, GCNT4,
PGAP2, ZNF577, NOL4, RASL11B, STUB1, RWDD1, TNFRSF6B, FRAT2, GCFC2, MAP7D3, KPNA6, MRTFB, AGO3, TAS2R14, HMGN4, RMND5A, TDRD1

Link: https://depmap.org/portal/cell_line/ACH-000504
